neutrophil mediated immunity
Homo sapiens, miEAA, miRPathDB GO Biological process mature

microRNAs (11):
- hsa-miR-1296-5p
- hsa-miR-133a-3p
- hsa-miR-133b
- hsa-miR-146a-5p
- hsa-miR-155-5p
- hsa-miR-30a-5p
- hsa-miR-324-3p
- hsa-miR-34a-5p
- hsa-miR-378a-3p
- hsa-miR-451a
- hsa-miR-615-3p
